# ADP biosynthetic process

Organism: Mus musculus
Source: Gene Ontology annotations
Aspect: biological process
Evidence codes: IBA biological aspect of ancestor; IEA electronic annotation; ISO sequence orthology

The chemical reactions and pathways resulting in the formation of ADP, adenosine 5'-diphosphate.

Genes annotated directly (4):
- Ak1 (adenylate kinase 1): involved in, ISO; IEA
- Ak2 (adenylate kinase 2): involved in, IEA; IBA
- Ak3 (adenylate kinase 3): involved in, ISO; IEA
- Ak4 (adenylate kinase 4): involved in, IEA

Identifier: GO:0006172
Synonyms: ADP anabolism; ADP biosynthesis; ADP formation; ADP synthesis
Parent terms: is a purine ribonucleotide biosynthetic process; is a purine ribonucleoside diphosphate biosynthetic process; is a ADP metabolic process
